Organism: Mus musculus
Source: MSigDB 2026.2.Mm, Mammalian Phenotype Ontology

Members (62):
Alkal2, Atp11a, Barx2, Cdo1, Chd7, Chrna3, Clec16a, Ctnnb1, Ctsa, Cyb561, Dlk1, Dmac2l, Dsc2, E330023G01Rik, Eda, Edaradd, Ehd1, Ehf, Eif3f, Fbxo11, Fgf10, Foxp3, Fras1, Frmd6, Gas1,
Grm1, Idua, Ikzf2, Inhbb, Irx5, Kat14, Kntc1, Msx2, Neurod2, Plekha5, Prkch, Prmt3, Ptk7, Ptpn2, Rab3gap2, Rara, Rarb, Rarg, Rfxap, Rnf168, Scd1, Sfn, Sirt1, Sirt6, Slc20a2,
Slc39a13, Slx4, Smoc1, Soat1, Spns2, Tgfa, Thbs1, Ubac1, Ubl7, Usp1, Vdr, Zbtb5

Set: MP_ABNORMAL_EYELID_APERTURE
any anomaly in the normal distance from one eyelid to the other, or closure of the eyes
Exact source: MP:0003671
